ZNF708 (Homo sapiens): relations recorded in curated interaction databases

ZNF708 interacts with ANKRD36B (BioGRID) [PMID 33961781]; ANOS1 (BioGRID) [PMID 33961781]; GJD4 (BioGRID) [PMID 33961781]; HNRNPL (BioGRID) [PMID 28611215]; KRT8 (IntAct/BioGRID) [PMID 30021884]; LTBP2 (BioGRID) [PMID 33961781]; NOTCH2 (BioGRID) [PMID 33961781]; OCM2 (BioGRID) [PMID 33961781]; PURG (BioGRID) [PMID 33961781]; RPL27A (BioGRID) [PMID 33961781]; RPL36 (BioGRID) [PMID 33961781]; TIMM50 (BioGRID) [PMID 33961781]; TOR2A (BioGRID) [PMID 33961781]; TRIM28 (IntAct/BioGRID) [PMID 28514442, 33961781]; ZKSCAN8 (BioGRID) [PMID 33961781]; ZNF543 (BioGRID) [PMID 33961781]; ZNF653 (BioGRID) [PMID 33961781].